KEGG_PORPHYRIN_AND_CHLOROPHYLL_METABOLISM
Homo sapiens, MSigDB 2026.2.Hs, KEGG legacy pathways

Porphyrin and chlorophyll metabolism

Exact source: hsa00860

Members (41):
CPOX HMOX2 UGT2B28 HMBS FTH1 HCCS UROS FECH UGT1A4 BLVRB UGT2B11 HMOX1 UGT1A7 EARS2 UGT1A1 UGT2A3 UGT1A6 CP BLVRA PPOX UGT2A1 UGT2B10 UGT2B4 COX10 UGT1A9
EPRS1 ALAS1 UROD COX15 MMAB GUSB ALAD UGT1A5 UGT2B15 ALAS2 UGT1A8 UGT2B17 UGT1A3 UGT2B7 FTMT UGT1A10
